# PC(20:3(5Z,8Z,11Z)/14:0)

Organism: Homo sapiens
Source: Harmonizome dataset HMDB Metabolites of Enzymes
Set type: metabolite
Association: protein-metabolite associations by manual literature curation
Measurement: association by literature curation

Genes (77):
ABCB4, APOA5, ARFGAP1, ATP10A, ATP10B, ATP10D, ATP11A, ATP11B, ATP11C, ATP8A1, ATP8A2, ATP8B1, ATP8B2, ATP8B3, ATP8B4, ATP9A, BDH1, CEPT1, CHKA, CHPT1, CLC, LCAT, LPCAT1, LPCAT2, LPCAT3,
LRAT, LYPLA1, LYPLA2, MOGAT2, PCTP, PCYT1A, PCYT1B, PEBP1, PEBP4, PEMT, PITPNA, PITPNB, PITPNM1, PITPNM2, PITPNM3, PLA2G10, PLA2G12A, PLA2G12B, PLA2G15, PLA2G1B, PLA2G2A, PLA2G2C, PLA2G2D, PLA2G2E, PLA2G2F,
PLA2G3, PLA2G4A, PLA2G4B, PLA2G4C, PLA2G4D, PLA2G4E, PLA2G4F, PLA2G5, PLA2G6, PLB1, PLCD3, PLD1, PLD2, PLD3, PLD4, PLD6, PLSCR1, PLSCR2, PLSCR3, PLSCR4, PLSCR5, PLTP, PNPLA6, PTDSS1, SCGB1A1,
SGMS1, SGMS2

Link: http://www.hmdb.ca/metabolites/HMDB08361
